Organism: Homo sapiens
Source: Harmonizome dataset PFOCR Pathway Figure Associations 2024
Set type: pathway
Association: protein-pathway associations extracted from figures in published literature
Measurement: association by literature curation

Genes (8):
TSC1, TSC2, PDK1, MTOR, PTEN, BAD, BAX, EIF4E

Gene set: PMC2911501__F3
PTEN-regulated signaling pathway (Pathway Figure Optical Character Recognition, )
Study: PMC2911501
Link: https://pfocr.wikipathways.org/figures/PMC2911501__F3.html
